Organism: Homo sapiens
Source: ChEA3 tissue library, lymphatic
Content: genes co-expressed with the factor in samples of this tissue

Co-expressed genes (300):
TMEM167AP1, TTI2, RP11-79J24.1, IGKV2D-26, TDRD15, RPL41P1, IGKV2-26, RP11-447G11.1, NUTF2P8, ADAM29, RP3-365I19.2, CLCP1, ANKRD36BP2, RP11-287J9.1, RP11-52B19.1, MICA, PTCH2, CHL1, AC009541.1, MEIKIN, RP5-1092L12.2, LDHAL6B, FMO6P, MRPL49P2, RP11-326I11.1,
TRIM60P17, TMSB4XP6, RP11-467L13.4, AC008984.6, RP11-400K9.2, RP11-537E18.1, RP11-12A2.1, AC010086.1, MROH9, RP4-597J3.1, RP11-313J2.1, SNRPCP17, SMC6, RPL23AP33, ARF4P4, MTCO1P23, LILRA4, PTP4A1P3, RP11-384B12.3, RP11-454P7.1, SLC25A24P1, MTCO2P23, ZNF254, ZNF72BP, RP11-218C23.1,
ANKRD26P3, PRICKLE1, GANC, RP11-746P2.3, CC2D2B, GLYATL1B, RP5-1021I20.4, OR2A42, TMPRSS11D, LA16C-17H1.3, RP11-460N11.2, CDK14, SIGLEC6, RIC1, GLRA3, FAM149B1, ZNF678, ZNF525, RAB11FIP2, AC098826.5, LRRC37A, PRTG, RP11-57G22.1, MAP3K1, C10orf71,
TFEC, LCORL, SPOPL, RP11-1070B7.1, NBEA, RP11-641C17.3, UHRF2P1, RP11-659G9.1, RP4-758J24.4, PUS7L, RPL23AP72, RSU1P3, KIAA0040, RP11-266K4.1, GNRHR, OR2A20P, AF228730.8, RP4-633I8.3, DTWD1, CTB-179I1.1, BNIP3P4, BP-2189O9.2, STPG2, FPGT-TNNI3K, EFR3B,
CECR7, SERTAD4BP, ZNF717, LRRC8B, HMGN2P35, TTC4P1, RP11-755J8.1, RP5-1173I20.1, ANKRD20A17P, CCPG1, RP11-130N24.2, TAOK1, CTD-2285G11.1, RP11-1280N14.3, RP11-338O1.3, ZFY, BMS1P17, RP11-576N17.2, RP11-506K19.1, C5orf67, BLTP3A, OR2A9P, CTD-2509G16.1, RBMY2EP, MTND5P5,
RPL21P32, DYNAP, HNRNPA1P2, PTEN, XXBAC-BPG181B23.6, FRG2KP, PTPN2P1, TAS2R12P, OOSP1, RP13-228J13.10, AC007272.3, MOXD2P, OR2A1, SETMAR, RP11-310E22.6, FAM91A1, TMEM260, C3orf80, GIMD1, RP13-210D15.4, RP11-844P9.2, BNIP3P41, MRPS10P1, HAPSTR1, STXBP4,
TAS2R3, EFHC1, UBE2L2, RP11-213G2.1, RP11-307N16.6, AC144568.4, FDPSP4, ABO, OR14A2, ZNF605, ANKRD20A9P, ANKRD20A2P, PGGT1B, ZNF267, KCNJ13, RP11-112J1.3, RP5-1059H15.1, HERC2, AC005255.3, DAQB-331I12.15, RBBP4P2, SMARCE1P7, ZNF765, ACVR2A, INSL6,
RP1-152L7.5, BTNL10P, RTL1, RP11-605P22.1, RPL23AP1, SIGLEC8, RPL23AP34, LY6G6E, SEPTIN14P19, RP11-166N6.3, PRSS51, SULT1A4, ACKR5, FADS2B, RP11-244E17.1, AC007283.4, ZNF737, ALDH3B1, CR848007.2, UBXN8, RP11-433A19.2, USP3, OR5AK2, SNX18P3, OR5AK1P,
RP11-553K23.2, AC114737.3, RP11-848G14.2, RP11-241F15.7, CCDC175, C3orf38, HMBOX1, ZNF587P1, RP11-420K10.1, ZNF883, ZNF519, ANKRD30BP2, GLRX5, RP11-408E5.4, FAM187B2P, GXYLT1P4, RP11-98F19.1, CH17-13I23.3, MOSMO, RP11-458D21.5, YTHDF3, OR4N2, RP13-210D15.9, RNASE2, MMP12,
RP11-340E6.1, PGA5, PDE4DIPP4, PGA4, MGAM2, RAB40A, FTCDNL1, ACSM4, GS1-114I9.3, SERTM2, MTND2P15, RP11-74M13.5, RP11-403I13.4, ANKRD18DP, TRIOBP, ZBTB45P2, RPL23AP32, TP53TG3D, BP-2171C21.2, NOS2P4, AC008694.3, MPEG1, SNAPC5P1, CCDC192, SBF2,
ZNF729, RP11-551L14.4, RP11-211N8.3, FAM74A3, OR5G4P, KCNJ10, RP11-727A23.8, ANKRD20A1, SUGT1, CALHM6, SLC9C2, CTC-312O10.2, ANO5, OSTN, RP11-55J15.2, ROCK1, RFPL1, CCDC148, CCDC196, RP11-403I13.9, RMDN2, RP4-809F18.1, NUDT3, RP11-504P24.3, TMEM62,
HCAR2, RP13-512J5.1, LMAN1L, AC027682.1, ACBD3, CYP4F25P, ZNF626, MBL1P, MTRF1L, HCAR3, RP1-172H20.4, HLA-L, TPH2, GPATCH2L, GOLGA2P11, OR7E12P, RP11-395A23.1, AC073464.7, WHR1B, HMGN2P27, LILRA3, BAALC, H3P4, ZNF608, RP11-69H7.2

Transcription factor: ZNF727 (zinc finger protein 727)
